Organism: Xenopus laevis
Source: Gene Ontology annotations
Aspect: molecular function
Evidence codes: IEA electronic annotation

Genes annotated directly: enables, IEA (28):
- prim1.S (DNA primase subunit 1 S homeolog)
- polr2f.S
- polr2i.S
- polr2e.S
- polr3d.L
- polr2j.L
- polr2k.S
- polr2a.S
- polr1c.L
- polr2e.L
- polr1a.L
- polr2l.L
- polr2a.L
- polr2f.L
- polr1h.L
- polr1b.L
- polr1d.2.L
- polr2l.S
- polr2b.S
- polr3k.S
- polr2i.L
- polr2c.S
- polr2h.L
- polr3h.L
- polrmt.L
- polr3a.L
- polr3b.S
- polr2h.S

GO term: DNA-directed RNA polymerase activity
Catalysis of the reaction: nucleoside triphosphate + RNA(n) = diphosphate + RNA(n+1). Utilizes a DNA template, i.e. the catalysis of DNA-template-directed extension of the 3'-end of an RNA strand by one nucleotide at a time. Can initiate a chain 'de novo'.
Identifier: GO:0003899
Parent terms: is a 5'-3' RNA polymerase activity
